Organism: Saccharomyces cerevisiae S288C
Source: Saccharomyces Genome Database phenotype annotations

Genes whose perturbation gives this phenotype (1):
- SOD2 (superoxide dismutase SOD2): null, classical genetics, curcumin reduced survival rate at day 5 in the null mutant compared to wt cells where the survival r PMID:31659616

Phenotype: chronological lifespan: decreased (curcumin)
Parent terms: is a chronological lifespan: decreased
